# mismatch repair complex

Organism: Saccharomyces cerevisiae S288C
Source: Gene Ontology annotations
Aspect: cellular component
Evidence codes: IBA biological aspect of ancestor; IEA electronic annotation

Any complex formed of proteins that act in mismatch repair.

Genes annotated directly (4):
- MLH1 (mismatch repair ATPase MLH1): part of, IEA
- MLH2 (mismatch repair protein MLH2): part of, IEA
- MLH3 (mismatch repair protein MLH3): part of, IEA; IBA
- PMS1 (ATP-binding mismatch repair protein): part of, IEA

Further genes annotated to more specific terms (5):
- MSH3 (mismatch repair protein MSH3)
- MSH6 (mismatch repair ATPase MSH6)
- MSH4 (MutS family protein MSH4)
- MSH5 (MutS family protein MSH5)
- MSH2 (mismatch repair ATPase MSH2)

Identifier: GO:0032300
Parent terms: is a protein-containing complex; part of intracellular anatomical structure
Child terms with annotated genes: MutSalpha complex (2); MutSbeta complex (2); MutLalpha complex (3); MutLbeta complex (2); MutSgamma complex (2); MutLgamma complex (2)
